cell part (part 1 of 4)
Homo sapiens, Harmonizome dataset LOCATE Predicted Protein Localization Annotations

Any constituent part of a cell, the basic structural and functional unit of all organisms. (Gene Ontology, GO_0044464)

Link: http://locate.imb.uq.edu.au/searchpages/HumanGO:0044464.shtml
Set type: cellular component
Association: protein-cellular component associations by sequence similarity to localization sequences
Measurement: association by computational motif search

Genes (10883):
ETV6, ATXN7L3, IL27, CSK, MCTP2, CLPB, CAMSAP1, FAM167A, FBLIM1, BTN2A3P, GAL3ST4, CNKSR1, MYH16, FREM1, GALNT12, NOXRED1, MVP, ATXN10, HSD11B2, FOXI2, EIF1B, GMPR, OGDH, LOC400655, ANGPTL8,
ZBED8L, MYO7A, ARK2N, GPRIN2, LOC645481, KMO, CHST3, EREG, DOK2, HMGN2P25, AVPR2, NRBP1, CSNK1G2-AS1, DUSP7, CLEC16A, NRXN1, CRTAP, INSC, FAM90A6P, MTMR12, BLZF1, ELOVL2, CCDC117, MUC6, GABRB1,
FLJ38894, HCK, DNAJC16, CACNG2, BOC, EXOSC6, DEFB109B, LRRN1, KRT17, LOC391092, COA4, BSG, OLFML2A, COL28A1, CYP2R1, GTF3C2, MRPL30, DEGS2, ARMH3, NOMO1, CD4, GNRH1, FAM27E5, GOLGA6L9, CHRNE,
KPNA7, ARID5B, GPR84, HGS, CDK5, H3Y1, KATNAL1, ASCC3, LOC644436, INPP5B, LSM2, MPHOSPH8, AIFM3, ARRDC3, COG2, GLYATL2, NME1, NXN, CCDC15, DNAH10, ENTREP1, ALOX15B, CDK5R2, GSN, N4BP2L1,
MIGA1, FTSJ1, DEFB106A, HPS1, CAMSAP2, CEACAM5, NLRC5, CBX7, CELF3, CYP11B2, GSS, FNBP1L, GPR101, C10orf71, CFAP184, IST1, GUCY1B2, MRM2, RUBCN, HOXC6, FUT5, GSDMA, GPR152, MOGS, DAAM2,
CALCR, GFM2, KLHL26, MAST2, CAMK2N2, C11ORF48, ANKRD36, HBA1, CARD9, DPH1, KLF16, ACBD6, NKX2-5, FAM50B, ERN2, CELF1, ATP7B, NR2F2-AS1, HYAL2, C19orf12, MAST1, ANK2, METTL5, GPD1L, GPN3,
DLX6, HCCS, FAM27D1, MYO15A, NET1, ANKRD49, CCDC160, EEF1AKMT1, GMDS, GSAP, FILIP1, ATXN3L, MTRF1L, LOC440330, LOC642669, MINDY2, GARIN2, POLR2MP1, C17orf107, IFI27L2, MACROD2, CLEC14A, GDA, ANKRD28, ADGRB1,
CDK1, PABIR2, CCDC89, ABCB8, FBXL18, FUT6, BZW2, JAML, MKI67, CTSZ, ACO1, C18orf54, QTGAL, MYF5, NANOG, CDH13, LOC651714, CLDN18, COPS7A, TRMT9B, DAB2, CR1L, IFNAR1, IRAK4, TWNK,
LYPD8, GAGE6, ARHGEF15, WASHC5, CPT1C, CA8, DPT, BKGD, NALCN, EFS, NUDT15, E2F2, NFIC, IMPACT, CD46, CPLX2, BDH2, DRC10, ARHGEF3, CD180, FRY, CNIH1, MITF, MYO18A, ASS1,
CELA3B, MAGOH, HNRNPA1P20, GINS1, CARNS1, NXF1, ABL2, CLSTN1, ODR4, ARMC7, HOMER2, CTNS, EFHC2, CTH, MYO1D, LHPP, ABCA8, LRRC4C, MAGEA12, NDUFA2, JAK2, GNAI1, ENOX2, HNF1A, C16orf96,
GTF3C5, CHAT, FAM74A3, DDX12P, FMO6P, DENND6A, HDAC1, LOC644727, LOC390282, KIAA1210, GDAP2, FER1L5, DCAF7, GJC2, MX2, CLCN4, CYBB, ALDH1L2, ITIH4, LRRC8D, EPB41L1, GLYCAM1, C11orf52, FCER2, IL17RC,
GRIA3, GPN1, CNN2, KIFAP3, MSH2, CCR8, HOXD11, LOC645262, CDK18, CA7, EBPL, CLEC12B, MAFF, CCDC91, CASP2, MYL6B, NHSL1, CREB1, ANGPTL4, BRD10, FCGRT, GRAMD2B, CNNM4, FKBP1B, LOC440084,
KRT8P47, NKD1, HSPB9, CENPC, LOC650024, LINC-PINT, GNL3L, CBFB, EPPK1, OCLM, BORCS6, CPSF4, FUS, LINC00526, MX1, NYX, KIF3C, NFIL3, EPN2, FAF2, MFAP3, GSK3A, BRF2, C1orf159, GNGT1,
ATF1, FBXO9, CRABP1, CCDC18, MYDGF, AAR2, CPAMD8, NSMCE1, CYP4V2, LOC643355, GRTP1, INCENP, LRRC34, ATAD1, DEPTOR, GLIS2, GGT1, ARF1P1, ARMCX3, OC90, NIBAN2, FGFR2, FRG2B, KARS1, LAMB4,
FAM90A1, FMNL3, OLFML3, ZNF407-AS1, CCDC32, KRT42P, FIRRM, LOC646927, MYO3A, CMA1, ITSN1, ANO10, ASAP2, DKFZP434E1119, FEN1P1, APH1A, EIF4EBP1, HS3ST6, MCOLN1, BPHL, SPACA9, BANP, CEP20, LINC00575, LRCH3,
APOB, CD72, HMGN1P36, ABCA5, CYP4F12, ASNS, DIABLO, FCGR2C, AFG1L, GOLGA6L22, FZD8, H3-7, CCT6A, KCNE2, NAPEPLD, ITSN2, FLYWCH1, CIAO1, CYCS, GNRHR, DIS3, EZR, CRYBG3, ACTR3BP5, CD300LG,
CLLU1-AS1, MRPL9, LINC01120, ENAM, IGFL4, SIRAL2, LILRB3, LOC440040, CCDC144A, CAMK1G, FAM124A, HYLS1, MED29, LOC646804, DENND5B, FAM90A12, ERF, CHMP4A, EN1, CRCP, MAP3K5, SELENOI, IK, NRROS, CMTM5,
KAT8, KRTAP5-1, KCNA5, FRMD6-AS1, GRIA4, CCNO, FGA, KLK6, PPDPFL, FKBP4, LAGE3, ATP2B2, GTF2F1, LOC402644, GNS, ARHGAP31, FAM90A3, CALML6, APOBEC3B, ANP32B, LDB3, CYP1A1, ARMC8, ATP8B4, CDKL1,
BAG2, DNAH1, NAT14, C20orf96, CCDC81, MAGEA3, FAM186A, LHX6, NUDT18, MTHFD1, KIFC3, ARF3, KCNJ10, IQGAP2, OLAH, CCHCR1, MYH11, HHCM, GGT6, DDIT4, ARCN1, KLRG2, CRYBG2, NFYA, L3MBTL1,
ANO3, EXOC1, CUL4B, EVI5, DHRS7B, LOC729078, C1orf105, CCDC62, GSTM1, FAS, DPY19L4, FRMPD1, MS4A12, IER2, IFT22, FCRL2, GRK3, GAS2, DUSP28, NUF2, DDRGK1, SLF1, CELA1, ASTL, GPR21,
SACK1A, KCNIP1, APOA5, RIDA, DDX4, KIF6, SPOUT1, MIER2, ANKRD36C, GPX5, FOXN1, MRC2, CIMIP2A, ANKRD13C, ACAN, NOB1, CAPN9, HMX3, CFAP119, ATP7A, EMC7, KCNH6, EPHB6, AQP7, APLF,
CD177P1, LAMA5, FPGT, H1-9P, LINC00315, ICE2P2, CLMN, MKRN2, DUSP4, ABHD11, DCLK1, BATF2, DDR1, CST9, NBN, SACK1F, LOC646853, MSN, GPR85, FBN1, HES1, LOC646743, MCOLN3, PRDM16-DT, EPHB2,
APP, MAP1B, IL40, LOC400511, JPH1, HNRNPK, ATAD5, NBPF11, AKR1A1, FBXO46, FAM13A, NXPE4, CYP4F30P, FRS2, CES1P1, LOC441870, MRAS, HTR2C, HOXB9, NIFK, GLT8D2, CT45A3, DUSP22, GET4, FRMPD2,
ARHGDIA, DMRTB1, MORN5, VIRMA, CHML, CCT7, NPL, FAM20C, GALT, ETF1, GNAZ, LINC00587, GANC, KATNA1, LINC00842, MEOX1, ARID4A, MPI, ASPM, LAPTM4B, DLC1, ISOC2, HMGN5, ACP2, MRPL42,
FAM161A, ELAVL2, NEK6, ATPAF2, KCNG1, EFR3A, FOXJ2, CHMP2A, CYB5D2, CDC42SE1, CAPN3, AIG1, CHD5, ENPP7, IL20RA, CDRT15, C13orf42, ATF7, C1orf216, ARHGEF37, CLP1, DNAH3, NFS1, M6PR, ELMO3,
KBTBD13, CYP2S1, LOC645739, HAPLN3, LOC441511, OGFOD3, CHMP3, DNAJC13, BCOR, LOC392440, HSD17B13, HBS1L, MECR, LYRM9, DCAF8L1, LPAL2, LOC653581, DGKQ, EARS2, ATP1A2, JOSD2, CNNM1, CLECL1, LOC645397, HNRNPA1P63,
CYTL1, INMT, GPS2, HACD2, CDK11A, FRK, GSKIP, LGALS4, MICOS10, LIPJ, HLA-DMA, ITPKC, FYCO1, MKNK2, AKNAD1, CHAF1B, DHDH, TAMALIN, GLIS3, GPRC5A, ARPC2, LRRFIP1, GHR, CFAP52, ABHD4,
IL13, MBD3L1, AVEN, CEACAM22P, DEXI, MAGEE1, ASIC2, HADHA, EIF3K, LOC648044, ISLR, DNAJC9, FAM133B, KCNK13, NSRP1, CDC42BPB, AKAP13, HPCA, CHCHD1, IL20, CCDC97, ATG9A, LRRC37A2, DDX20, CDH12,
FICD, CITED2, AKAP14, NCK2, COX8C, LGI3, FAM162B, LOC643630, CD19, ME1, ARIH2OS, HMGA1, FERMT1, HAP1, KRT4, GSE1, FAM87B, MBD3L5, METTL22, MYO10, LOC644215, ARSL, LINC00452, FDFT1, NACA2,
LIME1, CLCF1, KCNQ2, CLC, CD300LD, IPO11, IRF9, CENPV, BEST2, FAAP100, NMRK1, FBXL19, COPS4, MICB, NOX4, LOC138971, BIRC2, KIF21B, CLHC1, CHMP1A, ASCL3, KLHL31, FAM89B, KCNK18, LINC00607,
F8, KCNJ15, CHN2, CD300LB, GLI4, HSPB1, LEO1, CLASP1, G6PD, ATG7, ACTR3, WDCP, LTV1, DBNDD1, B3GNT4, GRWD1, DEPDC7, LRATD1, HPSE2, CCDC116, CEP57L1P1, CDKN1A, CFAP68, INO80E, CRNKL1,
HBE1, FAM171A1, ITIH6, LUC7L2, DUSP26, C1orf198, ANO2, SUGT1P4-STRA6LP-CCDC180, DEFB104A, KCNQ5, BMERB1, BLVRB, MNDA, COG7, CEP95, CIMIP6, DNAJC5, ERAP2, BECN1, COPS7B, DCBLD2, TMEM121B, DEK, MYO16, BORCS5,
ATP5F1B, MSTO1, NMRAL1, DDX3X, ESAM, CFAP36, MS4A7, ENO4, CIB4, GHSR, IFRD2, AGTR1, HNRNPR, NHSL2, EXO5, BMP2KL, MAPK3, MOGAT3, AGR2, ACRBP, IL9R, LOC402634, EXOSC7, C1RL, CCDC88B,
CCDC60, DDX21, NCKAP5L, ANGPT2, BTG3, DEDD, KCTD9, MED1, DEFB114, ESD, NSUN5, LOC391742, ACLY, LINC00272, GLIPR1L2, HSF4, MCCC1, CFAP20, GNB1, ADGRG7, HS2ST1, AFAP1L2, ATP13A1, NNMT, MICOS13,
NLRP5, LOC441052, LIG3, HPR, ID3, MOK, CYP2J2, DCLK2, DIPK1B, LOC643339, NLGN1, GORASP1, MSL1, ITGB1, CDKN1B, CLSTN3, ASL, MIR9-3HG, LRRC30, LINC00923, ACOT13, DAZ1, CERCAM, CIB3, PHF24,
GPRC5D, GBP5, MEF2B, NOTCH2NLA, ADORA2B, DENND4C, LPAR3, HNRNPDL, GSTA2, DCHS2, C5orf34, NBPF12, CT47B1, DOK4, IQCF5, MDM2, IFIT2, C11orf91, LRRC57, CASP1, KAT6A, MUSTN1, HVCN1, ACTL6A, ASMTL,
MAPDA, HDAC5, LSM7, MOB2, MRPS21, CACTIN, ERCC1, HSPA4, CTDNEP1, LCP1, LOC388436, ZFHX3, DEFT1P, EFNA1, FAM86FP, GM2A, MTHFD2L, MTFR1, DYNC1H1, GUK1, NELL2, GPHRA, KLF5, GBP7, ALKAL2,
BICC1, LOC441259, CUTA, APLP1, CATSPER1, ASTN1, CRADD, NLRX1, AUNIP, LACTB2, HYPK, TENT5D, GSPT2, EPM2A, HCG27, ACKR4, PSME3IP1, ACTA2, GPR88, HBP1, H3C13, DAZ4, DPM2, BCAT2, ALDH1L1,
LOC645967, IL1RAPL1, ARID1A, CHCHD6, LOC642423, CES5A, BTN3A2, ANKRD26P1, GLRA3, CYP4F8, CFAP126, LOC392232, AFF1, ACOT2, MED18, ICMT-DT, MMACHC, FNBP1, NPY2R, LINC02914, COX6A1, LINC03033, GPC2, LINC00029, CITED1,
AJAP1, CHP2, C19orf67, LOC344065, AMDHD1, EHMT2, CRHBP, FBXW7, MTPN, BTG2, DBR1, GRK7, COIL, LINC00482, CCDC102A, NAALADL1, KIF16B, GCDH, FAM187B, ADGRE5, MRPS30, COL22A1, EPHB3, KCTD15, NPTXR,
MROH7, CGB1, MPP2, RUBCNL, CRYGD, ATOX1, FLJ45721, ANKLE2, CHST7, TRMO, NUDT1, ABHD2, ADAM33, IKZF4, CTSG, EIF3L, C11orf96, ARHGEF1, HAAO, CREB3L2, NOP58, BTBD3, LOC340113, NICN1, BCAR1,
HMGCS1, COL6A5, MPC1, NBPF20, GRIA2, GPR161, GSTA3, BOP1, ARHGAP33, LINC00477, AP4B1, CAMKV, ANXA2R, GRHL2, GTPBP1, MED20, NXNL1, ELN, NFRKB, GPC3, CEBPG, IL17RE, CCDC85B, FRMD8, MCM3,
DNMT3A, NDUFAF5, BPGM, NSUN5P1, ARMC10P1, ANKRD34C, ADRB1, FGFR1, GPR162, DDAH2, LTBP1, LIMA1, CCS, CHPT1, NDEL1, LOC441124, FAM99B, AP2M1, CLDND1, MYEOV, ODAD3, DMD, FBXL3, MRFAP1, EIF2AK2,
DRAXIN, ECEL1P2, ANKRD30B, CPSF6, BCKDK, FCGR1BP, CC2D2A, NMRK2, LOC646730, NQO2, MRS2, CXCR3, GSTA1, CREG1, INHBE, FAAH, CCP110, ECHDC3, MYLK3, ACAP1, HRH4, CSPG5, NUP205, C1ORF134, NF2,
NPM3, GLRX5, NCOA2, CGNL1, KCNK15, FAM174C, HNRNPKP3, BCAT1, MAGEB1, MIA3, ADGRE3, FTH1P19, NAP1L4, FBXW10, GTF3C6, GSTM5, GSTK1, KCNA2, CCNB1, CENPQ, ILKAP, GNG7, HDC, BCS1L, IPO7,
NDUFAF6, FAM230B, MPZL1, CLVS2, AGTRAP, ARHGEF16, HPS6, LYPLAL1, HS3ST3B1, LINC01547, AOC2, BAHD1, ARFGEF3, DENND4B, ADRM1, MED15, LOC220729, DOCK8, ABCG1, ADGRG2, RMP64, CDC20B, GGTA1P, KPNA6, GPR19,
KHDRBS2, NBPF6, CASS4, CDK5R1, CDC25C, CCSAP, CYB561, DPYD, BRME1, BMAL1, NOP14, HDAC10, MRPS26, MYOZ1, DLGAP4, EXOC7, BCL2L1, AP4M1, FADS6, MAP3K21, FAM135A, ITGB5, DNM3, H1-8, DMRT3,
HORMAD2, GEMIN5, GRIN1, FAM185A, LOC646670, MARCHF5, KIF15, FAM177B, GSTA12P, GPKOW, KLHL24, ALOX5, DNAJC12, NDUFC2, ASIC4, MYH15, HDGFL3, ANKRD52, LINC01501, GATM, NMBR, ATG14, KCNE5, NUBPL, CCNI,
NUP54, FIBIN, DHX34, EFCAB6, FLJ45513, AZIN1, ATOH1, LINC02898, ARRB2, FAM161B, EXOC3L4, GORASP2, FAR2P1, OCIAD2, BCAN, ALAS2, ENTPD6, FLJ36848, ICAM3, ARHGEF12, CAPZA3, HSD17B8, EIF4A2P4, CCDC146, MECP2,
KRT18P51, ABCC2, CEBPZ, ETFA, LOC643513, LOC646719, FSD1, RUMY2, KLF14, NLRP14, LOC648934, GUSBP3, CABCOCO1, SLC71A2, CYP1B1, GFOD1, ENPP4, ARFIP1, NPIPA1, MED17, GTF3C3, NR1D1, LRRC8E, GLYCTK, ADAR,
INTS6L, ATG9B, FCGR2A, IMPA2, FATE1, CCDC196, NBPF3, LOC285299, GTF2F2, ABCD1, KIAA1549L, HAT1, HBZ, HK1, HTR4, KSR1, GNG13, LOC283887, ABRAXAS1, C17orf78, NOM1, LRRN2, CLK3P1, FYB1, TSLIG3A,
EBF3, MYL2, CDH7, NPCDR1, LOC441204, APOL4, BCAR3, HDAC7, ATP5PD, HSFY2, C18ORF21, C22orf15, LOC654342, IZUMO4, RBIS, GLYATL1, COL4A1, DNAJB9, KLRD1, MEDAG, KPNA1, GSTT2B, HSPG2, CCDC51, FSBP,
HTR3B, LOC339862, FLT4, ATP8A1, CFAP90, KBTBD7, HSPA2, MEGF6, DDI1, CERS1, MPDZ, HOXB4, PLPPR3, DPH5, MSRA, APOC4, EPHA7, FBXW11, MAGEA10, MCM9, CYFIP2, LSM8, NUP62CL, NT5C1A, FAM90A24,
IFI6, HHIP-AS1, DMWD, CENPVL2, IDH1, GIGYF1, GNPTG, CDK2AP2, GALR1, MUC12, DAP3, DCLRE1C, LRATD2, CBX4, CDC42EP5, IPMK, MUC16, CCER1, EVC2, HAUS2, DYNC1I1, EBAG9, NFKBIA, HDX, NOL4,
MYH4, MYOC, HECTD2, GRPR, DENND3, LRP1, GPR176, ARL5B, ACTL8, ERVFRD-1, CYP26A1, YWHAH-AS1, LRR1, HELZ, DPM1, AKT1S1, CAV2, CD86, KCTD13, GGT2P, ANKRD29, ADAM11, HMG20B, EIF4EBP3, ANXA5,
AAGAB, CABLES1, ELMOD2, HERC2P2, NR2C2AP, CARD14, GRPEL2, H2AZ1, COQ2, LOC642648, CLSPN, FBXW12, ARMC10, HEXA, HAUS6, HR, DLGAP1, LRRC8B, CPED1, ING1, LOC645937, ITGAM, C10orf53, ASB4, LDHAP3,
DCTD, IPO8, NAT2, CDC25B, C1QTNF8, FIG4, CYP2C9, CASC2, LRRIQ3, HRH3, ERI2, DVL2, LRIF1, DCK, FARP2, GARIN4, NPHP4, FOXO3, ALG11, INPP5J, BMPR2, HOXA11, CNEP1R1, MSH5, LIMS2,
AMER2, CLDN9, WASHC4, EPS8, MAPK15, EVX2, AURKB, SELENOH, MMD2, CCDC140, CACNA1G, KEL, DNAAF9, OLA1, HNRNPA1P12, ABCE1, TEKTL1, DSC3, DUX4L1, GLTPP1, IL21R, LENG8, GABARAPL2, ETV4, AMMECR1,
SACK1H, DMBX1, CALHM2, DDX19B, ACOX3, NKX2-1, CEP85, GAK, HLA-DPB1, MECOM, NOL11, EHD1, GUCY1A2, CYP26B1, NCALD, ARL3, JAG2, NRIP1, LCN1P1, GABRG3, NCAPH, NOMO3, NAE1, DUSP5, BST1,
HELT, EXOC5P1, ANAPC1, KIF2B, KCNN4, GAPDH, TMT1A, ADGRG5, MTHFD1L, ALKBH5, AHSA1, HRK, MAP3K3, ADCY1, GTPBP4, MTDH, BACE1, AOC3, LOC113230, SNHG32, ELAPOR1, HOMEZ, KCNB2, AUH, CHCHD2P8,
ACAD9, AGFG1, NKIRAS2, MAN1A1, MEFV, WDR97, NRBF2, NCAN, ANKS1B, MAGEC3, NME3, ANKRD20A18P, KIF26A, FAM120AOS, CHUK, LIPA, INTS8, L3HYPDH, LTA, BABAM1, CARD8, HDAC11, NR2E1, CFC1, CENPF,
GALNT1, NINJ2, LRRK2, GARIN1B, MAST3, ECT2L, CD28, CFTR, LOC643201, FAM110D, KDM2A, ETHE1, HNRNPKP4, ABCA1, LMOD3, LCMT1, APOOL, BAK1P1, CCNB3, ENPP3, NLGN3, LYPD5, CTTNBP2, FAM90A23, ERP27,
LINC02875, IGSF9B, COX6A2, LOC400958, DPF2, NHS, G3BP2, GRK2, NMUR1, DAPK1, ADRA2B, ABCB1, SANBR, KIR2DL1, CHRNA10, MTIF3, MGMT, CR1, KCNH3, DPYSL2, HS3ST1, EWSR1, ALDH1A2, MBD3L2, ISCA2,
SHLD2, HSCB, GGTLC1, FOLH1, ACVRL1, L2HGDH, CDHR3, CCDC27, EIF3FP3, HECTD3, NXF5, CT83, ATXN1, CPNE5, HERC2P9, DSCR8, AP4S1, CYP24A1, ERMP1, IGBP1, ABCC5, CDK5RAP1, ARHGAP11B, AK2, MIP,
GPR153, ACTL9, CHSY3, ACYP1, CARD10, GJB4, AFDN-DT, GK5, MRPL2, HMGB1, ATP5F1D, JRK, MNX1-AS1, KRT77, MAGI2, MYH2, NKD2, FOXB2, IL24, MIOS, LHFPL3, FAM168B, NIBAN3, DNASE1L3, NAPG,
AOX1, BAAT, ACP4, KAZALD1, LOC391765, DUSP21, GFRA3, NCAPD3, ACAT2, MYO3B, CFAP91, EIF3I, ATAD2, ATF2, HRH1, KYNU, MRPS10, ANKMY2, EDEM3, ARHGAP19, ANKRD46, ASAH2, DUX4L7, NANS, CDHR2,
KCNJ13, KIF1C, EVI2A, ATP6V1G3, ATP6V1B1, EBF4, ELF1, IQCF2, MTO1, DERA, AQP9, AHCY, LRP2BP, CFAP100, BCL2, KCNMB3, CHFR, DTNA, CSNK2A3, MAGEL2, EPCIP, HES3, HSD17B7, LOC648570, LDLR,
MAMDC4, MYL7, AIMP2, GLCCI1, CCDC92, FAM43B, LIMCH1, AGPAT2, KRT6B, HID1, LINC01114, MCAT, HYCC2, LOC441454, GRIPAP1, IRAK1, COL15A1, CEP170P1, GATAD2A, AK8, DYNLT1, APRG1, KDM7A, LOC150051, BCL10,
LOC646482, COLEC10, GABRA1, NUP210L, ALG1L2, NUMA1, CCNJ, MNAT1, MKRN8P, CEP170B, COA1, DLX4, FDPSP7, MANEA, NECAP1, IFNGR1, ERLIN2, GKAP1, METAP2, MYBPHL, C14orf132, ARL8B, BNIP3, KCNN3, FAM90A27P,
GSTT2, GTSE1, DDX55, MRPS5, MAGEB3, ACSM2B, NR2E3, C12orf76, CCDC150, C4orf54, MED4, CYP7A1, DDC, BTNL9, MORC3, CDC14B, GCC2, BACH1, CACNG8, ANKRD36B, NOSIP, E2F1, HSD17B14, HLF, IQCB1,
MAP3K9, ACTMAP, C3orf80, ERVW-1, HOXD13, ASPSCR1, CASKIN1, NUAK1, COQ10B, FOXP4, CENPU, ABCG8, FRMD5, LOC643520, LYPD3, CCR7, NDUFB7, AREG, CADPS, LHFPL4, MYCL, CHRNA7, SACK1E, CCNT2, MVK,
FUT3, LRIT1, LHX3, CLCN3, ARPC3, LARP4, ETV5, KDM4C, BECN2, KCTD8, FHL1, NUS1, LRRC40, CAT, EPYC, MAGEB16, ARHGEF19, CAPZB, ABAT, FAM241A, DUX4L11, NSG2, ARHGAP15, CNOT8, NENF,
DNAJC8, MAPK14, GPC6, GATD3, ADAM12, EXT2, KLF2, LOC441347, PLPPR2, NUTM2E, CTDP1, MED27, ABHD8, AADAT, LOC642204, DHTKD1, LOC644335, CREBL2, LRRC31, MCL1, HPDL, LOC441528, DNAJC14, MOCS2, GOLPH3,
GPAT3, KCNK10, LOC441167, CCDC197, CCM2L, EPS8L1, ITGB6, NOX3, BCAM, GPR65, COMT, EFHD2, LOC646865, FCMR, KIF12, LOC401442, ELK3, NAGS, AP3B2, CTNND1, HOXC9, FMO3, HIP1R, CYLC1, HAL,
PGGHG, KAT2B, LIMK2, BRIX1, TAFA3, HECTD4, ANKRD16, CIMAP1B, KCNA1, NSD1, CCDC134, CDKN2D, AP1S1, BDP1, MELK, MLC1, BLTP2, KLHL38, EIF3CL, ANKZF1, MAK, GPRC5B, ASH1L, GCN1, CD47,
CD74, KXD1, MBP, LINC02691, LOC644058, ARHGEF26, NKAPL, HNRNPA2B1, H3-3A, MYH14, LOC642381, MMP26, AZU1, ANXA3, COMMD7, CRYGB, RIOX2, INSL5, VMA22, GIMAP4, ESRP1, DYNLRB1, KCNA10, CD38, HOOK2,
CHST11, CFLAR, AGPAT5, ANKRD2, LY6S-AS1, EIF1AY, NADK2, DPP4, ARHGAP36, ISCU, HBQ1, CDC16, KRTDAP, C16orf82, NIN, FNDC3A, HOXB6, MUS81, HSD17B7P2, CNR2, BBS12, CDNF, DMRTA1, EDDM3B, CTNNB1,
ERBB4, COL19A1, LINC01618, CT55, CA13, EIF2B4, DNAJB8, EDIL3, ATAT1, ARRB1, FUCA2, GNPDA2, DSCR4, FAM217B, CLDN23, GUCA1B, GSTZ1, KLK9, LOC644893, OAZ3, LHX4, ESR1, NOSTRIN, GPATCH2L, ATP6V0A1,
GPR107, E2F7, IL1RAPL2, MZT2A, EPG5, CYP3A43, CPNE1, NEK3, MCHR2, LSM10, NEDD8, NR2F6, CCDC183, H2AC21, COMMD5, LRRC4B, DHFR, ITGA9, FAM216B, ATP6V0D1, CIBAR1, FRAT1, MAD2L1BP, KCTD16, BRD3,
DXO, ATP6AP2, GALNT2, HEATR6, H2BC5, ABHD17A, ACTR6, FOS, MTG2, LINC02901, NHLH2, NIPBL, GNAT3, MYH9, CLCN5, IRAK1BP1, CSAD, TMEM267, NOP9, ARG1, LOC642515, GNAT2, EML1, FAN1, ZFTRAF1,
ABCB7, ANK1, DHX36, HOXB7, IGSF1, KLHL18, HEYL, ARHGEF5, AASDHPPT, NSMAF, LOC100506422, BASP1P1, LINC00330, CLIC4P1, NOXA1, LOC645100, MARVELD3, HNRNPA1P8, EEF2KMT, MOB1A, E2F8, CDC34, OCM2, LOC645852, LPA,
IGKV1OR10-1, GPC4, FAM13A-AS1, HNRNPAB, LINC00596, DUSP18, APMAP, EDDM3A, GBP2, ATM, CYTH4, FRG1BP, LOC642852, LINC02871, HMGN2, AP1M2, GSTCD, LOC285847, GPR52, DNAJC4, GAB3, MTUS2, HDAC9, C5orf63, ASIC1,
CYSTM1, NLRP12, CEP128, FAM171A2, CAVIN4, NRARP, FAM169A, HOPX, MIER3, C2orf68, CD99P1, MEF2D, LANCL3, C5orf47, NUDT6, ARHGEF10, LINC00174, CFAP418, LEPROTL1, LOC139542, LRRC37A, CCNYL1, CYBA, MAPK12, FAM131C,
CFC1B, ZBTB7C-AS2, MPP1, ADNP2, ATP8B1, MGA, FAAH2, KLHL3, MARCHF3, APOBEC4, DMAC2, HOXC11, DOCK7, GPR156, RIPOR2, GOLGA1, ARHGAP23, C1orf162, JAKMIP1, CCDC110, CIMIP1, FGFR4, NNT, MIEF1, GNAT1,
MEP1B, ABI2, CPNE6, ECHS1, NPLOC4, CYP27A1, ATIC, CRYZL1, MAP4K4, ASPHD2, H4C1, MARS1, DAPP1, LSM12, GUCY2C, ACADSB, ALKBH4, COX10, NHLRC1, DDIT3, GMEB1, MSI2, JPH4, LRRK1, MKRN3,
CCNG1, POU2AF3, DHRS1, LOC642441, CD99L2, G6PC2, LOC729458, KIF1A, MS4A4A, ANTXR2, IL22RA2, FECH, MRPS2, MESTP3, CCDC107, ALK, MYBPC1, HDIP1, FLJ46284, CDCA5, APAF1, LCN12, CALR3, MS4A8, NT5C3A,
CRACR2A, ADNP, DPEP3, CDT1, KMT2D, ICAM5, BHLHE41, CCDC162P, IL1R1, DYTN, EPS8L2, ATF7IP, GPC5, NUDT21, MBTPS2, ANKAR, LINC00615, LOC650157, BIN2, MAGOHB, GMPPB, CSMD2, GJB1, CTRL, KLHDC7A,
KLHL20, CCDC186, FAM90A5, CDC7, EBI3, LOC400768, EPS15L1, ATF7IP2, NOC4L, EPB41L4A-AS1, CSRP1, APBA3, LOC286238, ITPRIPL1, MOGAT2, GHRHR, KCNQ1DN, DAG1, CHRNA3, KBTBD12, FABP5, EEF1A1P9, GARRE1, LSM5, MAN2B1,
LOC644145, CDH24, ADORA3, ADGRG3, FANCD2OS, CEND1, MCEMP1, AKIP1, MARF1, ANAPC15, CDH10, ANKH, EPOR, DNAJC18, NCCRP1, IKZF5, GP1BA, MRPS18B, ASB15, NDUFS1, ADIPOR1, LRP10, KIAA0408, LILRA2, ATOSA,
FUBP3, GUCA1C, AMPD1, DAAM1, BARHL2, MCM10, CYYR1, ANTKMT, SIRAL1, AQP5, COQ4, LCA5L, CD2BP2, CLDN1, KLF1, FN1, CSRNP3, DBF4P1, MS4A4E, BGN, FMOD, CYP4F10P, EML6, HTR3E, EEA1,
CHRD, GSX2, NDUFA12, NOLC1, CIMAP1A, DPYSL5, ATP6V1H, DNAJC27, CMYA5, CAAP1, ANXA1, C9orf163, NOL12, GPRASP2, BROX, CDC42P6, LOC647275, EIF5AL1, ACSM2A, CXXC1, DNAJC5B, CD3G, ABCA9, EEFSEC, ABCA10,
HNRNPA1P4, KHDC1, TMEM273, GAL3ST2, ZNF875, KCNH7, BFSP2, GRIK4, CIROZ, NFIA, GZF1, FAM131B, NTNG1, MADCAM1, NRAS, LINC01239, ACVR2A, FOXA2, GPR45, GAGE12G, NAMPTP1, BCL2L2, B3GNT3, MED25, GP1BB,
ARAP1, BCL2A1, B9D1, DLK1, HSPA12B, ABCC12, FOXF1, BIK, DNAJB4, DRD3, DBF4B, LDB1, LINGO2, HMGB3P30, CIDEB, ANKRD65, NKX1-2, MYBL1, CLEC4M, CTSH, HLA-B, DUS2, AGO2, C2orf42, CDC42BPG,
KCNRG, HEATR1, B4GALT7, CLRN1, MLH1, KCNA7, EEF2K, MLEC, CUL5, KCND1, ANKRD7, B3GALT6, MAGED1, C14orf119, AMZ1, MRPS27, NXF3, CLMP, ADAM9, EBLN2, BTAF1, ARHGAP20, AQP6, NDUFB11, GABRR2,
DTX2P1-UPK3BP1-PMS2P11, DPEP2, EEF2, C1orf87, METTL25, HSD11B1, ANKRD1, NKAIN3, IP6K2, ASGR1, CSPG4P2Y, CHD1L, ANKRD13D, LSM1, NACC1, DDX28, LOC102724334, MDGA2, HIBCH, NEGR1, LGALS16, MACROD1, BEX1, LINC00523, IL17RA,
LASP1, CFAP144P1, CNTLN, FAM215B, DNAAF4, JUP, MCM5, CLEC12A, TIMCC, ELAPOR2, MAP7, KIR2DL5A, GTF2H4, CABP4, GPATCH4, HNRNPH2, CA3, BTBD16, CPTP, CPN2, NKTR, FTSJ3, LRRC15, AP3S1, DOCK6,
HES7, CRBN, CNNM3, DDX18, MARK2, CCDC124, MID1IP1, HIPK2, APC2, C11orf24, GMFG, ASXL1, IGLL1, DYNLRB2, H2AC6, CIAO2A, CDH20, ARSK, CEP15, LOC441907, NFE2L2, ABHD17AP1, BOLA1, MPO, CYLC2,
ARFGEF2, LRRC28, CRHR1, GAA, ABHD12, GAB4, NOL6, CNPY4, NAA50, HSPA13, C1orf167, ARNT, KCNV1, ADK, MAP2K4, CEP152, DIAPH3, MEP1A, ARSB, CCDC191, LOC403323, EFNB1, CYP2W1, HSF5, GRAMD1C,
ADAM32, EPC1, DRG1, KIAA1143, ATP1B2, CLDN8, C6orf118, ARC, C1orf226, NUCB2, AIFM2, ANKRA2, BUD31, SAXO5, LRRC37A3, MRPL18, ABCA11P, HMGB3P24, KCNG3, CASKIN2, KRT6C, LZTR1, INPP5E, FOXS1, INTU,
NPPB, C12orf43, FPGT-TNNI3K, SACK1B, IYD, CCNY, INHBB, FLAD1, METRN, EPHX3, COX17, F11R, MRGPRX2, LINC02906, UQCC4, FFAR2, ANAPC13, MAP2K3, ANKFN1, CEACAM6, CD160, BCL7B, HCST, HSPA8, PGBDF,
LINC00710, FAM149B1P1, MAGEH1, NOL4L, NOPCHAP1, CDC14C, NYNRIN, HNRNPH3, FOXA1, ALG6, ATP6V0D2, NELFA, MYOM2, GARS1, GDI2, LARP1BP3, DNAJC7, CD83, NUDT16, LSM12P1, DAZ3, HAX1, CDK9, ADPRH, LOC646197,
HNRNPCL2, NUP50, PLAAT2, EFCAB11, ABCA15P, FAM9A, CUEDC1, NPEPL1, CUL7, MIR924HG, LIPM, LOC653739, GTPBP8, VSIR, MCM6, ECT2, ASB18, EFR3B, MAB21L2, LOC150776, BRIP1, NDUFAF4, CSTA, GABBR2, MC4R,
AAMDC, C21orf58, DAPK3, NDN, CLTCL1, INTS1, APBB2, ARL4A, SAMTOR, MAML2, CYB5R3, CALML4, ADCY3, HLA-F, NOX5, LINC02167, TLE5, GABARAPL3, LOC344382, AKAP9, CPNE7, FGD6, B4GALT2, BLOC1S6, FLJ43315,
FCAMR, METTL24, LOC283804, FAM225B, NRSN2, FXYD3, MAP2K5, FAM86C2P, FES, PWWP3B, KLHDC2, GNG2, MAN2A2, LOC644762, GCNT2, LARS2, DRAM2, JUN, FBXO44, C16orf46, FEN1, LIN28A, IRS4, BRD4, ANAPC2,
AHSP, LOC285500, ADAM20, NUCKS1, SPATA31F2P, ITGAD, FTCDNL1, DMP1, MARCHF9, NSF, ATG16L2, PRXL2A, DCAF12, GNLY, ACACB, LMNTD1, CRACD, MMP25, MCFD2P1, LOC646012, CIMIP7, IFITM2, GABPB2, DSCC1, HEXIM1,
E2F3, FAM149A, DCTN4, ATP2B4, IRF5, GATA2, FOXD4L1, GABRA6, HPD, LOC645485, INTS6, LOC285442, ANO4, ARL14, CHCHD2P10, AGTR2, HTR3A, CCR4, KDM5D, FIBCD1, ATP5F1E, AANAT, LMO3, LRFN4, FAM171B,
CLASRP, KLF11, CELF6, BCL11A, EXTL3, TSLIG3B, FUZ, EIF2B1, LOC642969, MRGPRG-AS1, RACK1, MTFP1, KCNG4, ENO1, FOXD4L6, EDC3, EYA2, CEACAM1, GPLD1, DGKA, DCTN6, LATS1, LAX1, ENDOD1, GRIP1,
FAM90A22, CEP85L, PEAK3, NME4, LOC730668, NKAIN2, FAM149B1, ABCD1P5, CXCR2, DOCK11, FOXI1, MIGA2, METTL13, G2E3, LOC643896, NUBP1, AKT3, HAS1, IQSEC3, BHMT, LTBP4, DCAF8, DNTT, CPSF1, HDLBP,
LOC653071, ELOVL3, BCL3, CHD3, KRTAP19-8, GSTP1, NME8, ADSL, ANKRD12, TCIM, NIPAL1, GADL1, FUNDC1, GABRD, ACHE, C1orf122, FGF1, ARL2BP, CNGA2, CCDC106, NFYB, CD2AP, NSA2, GABPB1, MTERF1
